Sec61 translocon complex (GO:0005784)
Rattus norvegicus, miEAA, GO Annotations indirect mature

microRNAs (1):
- rno-miR-290
